Organism: Danio rerio
Source: Alliance of Genome Resources disease annotations (part 1 of 2)
Evidence codes: IEA electronic annotation

Associated genes (487):
- abcb4: implicated via orthology, IEA based on ABCB1 (Hsa)
- ace: implicated via orthology, IEA based on ACE (Hsa)
- adamts1: marker via orthology, IEA based on Adamts1 (Rno)
- add1: implicated via orthology, IEA based on ADD1 (Hsa)
- adipoqa: marker via orthology, IEA based on Adipoq (Rno)
- adipoqb (adiponectin, C1Q and collagen domain containing, b): marker via orthology, IEA based on Adipoq (Rno)
- adra2b: implicated via orthology, IEA based on ADRA2B (Hsa)
- adrb1: implicated via orthology, IEA based on Adrb1 (Rno)
- adrb2a: implicated via orthology, IEA based on ADRB2 (Hsa) | marker via orthology, IEA based on Adrb2 (Rno)
- adrb2b: implicated via orthology, IEA based on ADRB2 (Hsa) | marker via orthology, IEA based on Adrb2 (Rno)
- agt: implicated via orthology, IEA based on AGT (Hsa), Agt (Rno); IEA based on AGT (Hsa)
- agtr1a: implicated via orthology, IEA based on AGTR1 (Hsa)
- agtr1b: implicated via orthology, IEA based on AGTR1 (Hsa) | marker via orthology, IEA based on Agtr1a (Rno)
- ahsgb: marker via orthology, IEA based on AHSG (Hsa)
- aimp1a: marker via orthology, IEA based on Aimp1 (Rno)
- aimp1b: marker via orthology, IEA based on Aimp1 (Rno)
- ak1: marker via orthology, IEA based on Ak1 (Rno)
- akt1: implicated via orthology, IEA based on Akt1 (Rno) | marker via orthology, IEA based on AKT1 (Hsa)
- aldh2.1: implicated via orthology, IEA based on ALDH2 (Hsa)
- aldh2.2: implicated via orthology, IEA based on ALDH2 (Hsa)
- alox5ap: implicated via orthology, IEA based on ALOX5AP (Hsa)
- angpt1: marker via orthology, IEA based on Angpt1 (Rno)
- angpt2a: marker via orthology, IEA based on Angpt2 (Rno)
- anxa5a: implicated via orthology, IEA based on ANXA5 (Hsa) | marker via orthology, IEA based on ANXA5 (Hsa), Anxa5 (Rno)
- anxa5b: marker via orthology, IEA based on ANXA5 (Hsa), Anxa5 (Rno) | implicated via orthology, IEA based on ANXA5 (Hsa)
- apcs: marker via orthology, IEA based on CRP (Hsa), Crp (Rno)
- apex1 (apurinic/apyrimidinic endodeoxyribonuclease 1): implicated via orthology, IEA based on APEX1 (Hsa)
- apoa1a: marker via orthology, IEA based on Apoa1 (Rno) | implicated via orthology, IEA based on APOA1 (Hsa)
- apoa1b (apolipoprotein A1b): implicated via orthology, IEA based on APOA1 (Hsa) | marker via orthology, IEA based on Apoa1 (Rno)
- apoa4a: implicated via orthology, IEA based on APOA4 (Hsa)
- apoa4b.1: implicated via orthology, IEA based on APOA4 (Hsa)
- apoa4b.2: implicated via orthology, IEA based on APOA4 (Hsa)
- apoa4b.3: implicated via orthology, IEA based on APOA4 (Hsa)
- apoea: implicated via orthology, IEA based on APOE (Hsa)
- apoeb: implicated via orthology, IEA based on APOE (Hsa)
- atg7: marker via orthology, IEA based on Atg7 (Rno)
- atp5f1d: marker via orthology, IEA based on Atp5f1d (Rno)
- avpr1aa: implicated via orthology, IEA based on Avpr1a (Rno)
- avpr1ab: implicated via orthology, IEA based on Avpr1a (Rno)
- bcl2l1: implicated via orthology, IEA based on Bcl2l1 (Rno)
- bdkrb2: marker via orthology, IEA based on Bdkrb2 (Rno)
- becn1: marker via orthology, IEA based on Becn1 (Rno)
- birc5a: marker via orthology, IEA based on Birc5 (Rno)
- bnip3: marker via orthology, IEA based on Bnip3 (Rno)
- brinp3a.1: implicated via orthology, IEA based on BRINP3 (Hsa)
- brinp3a.2: implicated via orthology, IEA based on BRINP3 (Hsa)
- brinp3b: implicated via orthology, IEA based on BRINP3 (Hsa)
- c3a.1: marker via orthology, IEA based on C3 (Rno)
- c3a.2: marker via orthology, IEA based on C3 (Rno)
- c3a.4: marker via orthology, IEA based on C3 (Rno)
- cacybp: marker via orthology, IEA based on Cacybp (Rno)
- camk2d1: marker via orthology, IEA based on Camk2d (Rno)
- camk2d2: marker via orthology, IEA based on Camk2d (Rno)
- casp3a: marker via orthology, IEA based on Casp3 (Rno)
- casp3b: marker via orthology, IEA based on Casp3 (Rno)
- caspa (caspase a): marker via orthology, IEA based on Casp1 (Rno)
- casr: marker via orthology, IEA based on Casr (Rno)
- cat: marker via orthology, IEA based on Cat (Rno)
- cav3: marker via orthology, IEA based on Cav3 (Rno)
- ccl35.1: marker via orthology, IEA based on Ccl5 (Rno)
- ccl35.2: marker via orthology, IEA based on Ccl2 (Rno), Ccl5 (Rno) | implicated via orthology, IEA based on Ccl2 (Rno)
- ccl38.1: implicated via orthology, IEA based on CCL2 (Hsa), Ccl2 (Rno) | marker via orthology, IEA based on Ccl2 (Rno)
- ccl38.6: marker via orthology, IEA based on Ccl2 (Rno) | implicated via orthology, IEA based on CCL2 (Hsa), Ccl2 (Rno)
- ccn1: marker via orthology, IEA based on CCN1 (Hsa)
- ccn2a: marker via orthology, IEA based on Ccn2 (Rno)
- ccna2: marker via orthology, IEA based on Ccna2 (Rno)
- ccr11.1: implicated via orthology, IEA based on CCR2 (Hsa), Ccr3 (Rno)
- ccr2: implicated via orthology, IEA based on CCR2 (Hsa)
- cd28: implicated via orthology, IEA based on CTLA4 (Hsa)
- cd36: implicated via orthology, IEA based on Cd36 (Rno)
- cd40lg: marker via orthology, IEA based on CD40LG (Hsa)
- cd59a: marker via orthology, IEA based on Cd59b (Rno)
- cdkn1bb: implicated via orthology, IEA based on Cdkn1b (Rno)
- cfl1: implicated via orthology, IEA based on Cfl1 (Rno)
- ciita: implicated via orthology, IEA based on CIITA (Hsa)
- clu: implicated via orthology, IEA based on CLU (Hsa)
- col1a1a: marker via orthology, IEA based on Col1a1 (Rno)
- col1a1b: marker via orthology, IEA based on Col1a1 (Rno)
- col4a1 (collagen, type IV, alpha 1): implicated via orthology, IEA based on COL4A1 (Hsa)
- col6a2: marker via orthology, IEA based on COL6A2 (Hsa)
- col6a3: implicated via orthology, IEA based on COL6A3 (Hsa)
- crp3: marker via orthology, IEA based on CRP (Hsa), Crp (Rno)
- crp4: marker via orthology, IEA based on CRP (Hsa), Crp (Rno)
- crp5: marker via orthology, IEA based on CRP (Hsa)
- crp6: marker via orthology, IEA based on CRP (Hsa), Crp (Rno)
- crp7: marker via orthology, IEA based on CRP (Hsa), Crp (Rno)
- cs: implicated via orthology, IEA based on Cs (Rno)
- csf3a: implicated via orthology, IEA based on CSF3 (Hsa)
- csf3b: implicated via orthology, IEA based on CSF3 (Hsa)
- csnk2a1: marker via orthology, IEA based on Csnk2a1 (Rno)
- csnk2b: marker via orthology, IEA based on Csnk2b (Rno)
- ctsba: marker via orthology, IEA based on Ctsb (Rno)
- ctsbb: marker via orthology, IEA based on Ctsb (Rno)
- cxcl12a (C-X-C motif chemokine ligand 12a): marker via orthology, IEA based on Cxcl12 (Rno)
- cxcl12b: marker via orthology, IEA based on Cxcl12 (Rno)
- cyba: marker via orthology, IEA based on Cyba (Rno)
- cybb (cytochrome b-245 beta chain): marker via orthology, IEA based on Cybb (Rno)
- cyp11c1: implicated via orthology, IEA based on Cyp11b2 (Rno)
- cyp1b1: implicated via orthology, IEA based on Cyp1b1 (Rno)
- cyp2ad2 (cytochrome P450, family 2, subfamily AD, polypeptide 2): implicated via orthology, IEA based on CYP2J2 (Hsa)
- cyp2ad3: implicated via orthology, IEA based on CYP2J2 (Hsa)
- cyp2ad6: implicated via orthology, IEA based on CYP2J2 (Hsa)
- cyp2ae1: implicated via orthology, IEA based on CYP2J2 (Hsa)
- cyp2j20: implicated via orthology, IEA based on CYP2J2 (Hsa)
- cyp2n13: implicated via orthology, IEA based on CYP2J2 (Hsa)
- cyp2p10: implicated via orthology, IEA based on CYP2J2 (Hsa)
- cyp2p6 (cytochrome P450, family 2, subfamily P, polypeptide 6): implicated via orthology, IEA based on CYP2J2 (Hsa)
- cyp2p7: implicated via orthology, IEA based on CYP2J2 (Hsa)
- cyp2p8 (cytochrome P450, family 2, subfamily P, polypeptide 8): implicated via orthology, IEA based on CYP2J2 (Hsa)
- cyp2p9: implicated via orthology, IEA based on CYP2J2 (Hsa)
- cyp2r1: implicated via orthology, IEA based on CYP2R1 (Hsa)
- cyp2v1 (cytochrome P450, family 2, subfamily V, polypeptide 1): implicated via orthology, IEA based on CYP2J2 (Hsa)
- dab2: implicated via orthology, IEA based on Dab2 (Rno)
- dab2ipa: implicated via orthology, IEA based on DAB2IP (Hsa)
- dab2ipb: implicated via orthology, IEA based on DAB2IP (Hsa)
- dag1: implicated via orthology, IEA based on Dag1 (Rno)
- dcn: marker via orthology, IEA based on Dcn (Rno)
- dvl1a: marker via orthology, IEA based on Dvl1 (Rno)
- dvl1b: marker via orthology, IEA based on Dvl1 (Rno)
- dyrk1aa: marker via orthology, IEA based on Dyrk1a (Rno)
- dyrk1ab: marker via orthology, IEA based on Dyrk1a (Rno)
- ece1: marker via orthology, IEA based on ECE1 (Hsa)
- edn1: marker via orthology, IEA based on Edn1 (Rno); IEA based on EDN1 (Hsa)
- ednraa: implicated via orthology, IEA based on Ednra (Rno)
- ednrab: implicated via orthology, IEA based on Ednra (Rno)
- ednrba: implicated via orthology, IEA based on Ednrb (Rno)
- ednrbb: implicated via orthology, IEA based on Ednrb (Rno)
- egln3: marker via orthology, IEA based on Egln3 (Rno)
- epas1a (endothelial PAS domain protein 1a): marker via orthology, IEA based on Epas1 (Rno)
- epas1b (endothelial PAS domain protein 1b): marker via orthology, IEA based on Epas1 (Rno)
- epoa: implicated via orthology, IEA based on EPO (Hsa)
- epob: implicated via orthology, IEA based on EPO (Hsa)
- epor: marker via orthology, IEA based on Epor (Rno)
- erbb2: marker via orthology, IEA based on Erbb2 (Rno)
- erbb4a: marker via orthology, IEA based on Erbb4 (Rno)
- erbb4b: marker via orthology, IEA based on Erbb4 (Rno)
- eslec: marker via orthology, IEA based on Reg1a (Rno)
- esr1 (estrogen receptor 1): implicated via orthology, IEA based on ESR1 (Hsa)
- f13a1a.1: implicated via orthology, IEA based on F13A1 (Hsa)
- f13a1b: implicated via orthology, IEA based on F13A1 (Hsa)
- f2: implicated via orthology, IEA based on F2 (Hsa)
- f3a: marker via orthology, IEA based on F3 (Rno)
- f5: implicated via orthology, IEA based on F5 (Hsa)
- f7: implicated via orthology, IEA based on F7 (Hsa)
- f7i: implicated via orthology, IEA based on F7 (Hsa)
- fabp3: marker via orthology, IEA based on FABP3 (Hsa)
- fgb: implicated via orthology, IEA based on FGB (Hsa)
- fgf1a: implicated via orthology, IEA based on FGF1 (Hsa)
- fgf1b: implicated via orthology, IEA based on FGF1 (Hsa)
- fgg: marker via orthology, IEA based on Fgg (Rno)
- flt1: marker via orthology, IEA based on Flt1 (Rno)
- fosaa: marker via orthology, IEA based on Fos (Rno)
- fosab: marker via orthology, IEA based on Fos (Rno)
- fto: implicated via orthology, IEA based on FTO (Hsa)
- fzd2 (frizzled class receptor 2): marker via orthology, IEA based on Fzd2 (Rno)
- g6pd: marker via orthology, IEA based on G6pd (Rno)
- gata4: implicated via orthology, IEA based on Gata4 (Rno)
- gclc: implicated via orthology, IEA based on GCLC (Hsa)
- gclm: implicated via orthology, IEA based on GCLM (Hsa)
- gh1: implicated via orthology, IEA based on GH1 (Hsa)
- ghrh: implicated via orthology, IEA based on Ghrh (Rno)
- gja1b: implicated via orthology, IEA based on Gja1 (Rno)
- gja4 (gap junction protein alpha 4): implicated via orthology, IEA based on GJA4 (Hsa)
- gja5a: marker via orthology, IEA based on Gja5 (Rno)
- gja5b: marker via orthology, IEA based on Gja5 (Rno)
- gpt: marker via orthology, IEA based on Gpt (Rno)
- gpx1a: marker via orthology, IEA based on GPX1 (Hsa)
- gpx1b: marker via orthology, IEA based on GPX1 (Hsa)
- gsk3ba: implicated via orthology, IEA based on Gsk3b (Rno)
- gsna: marker via orthology, IEA based on GSN (Hsa); IEA based on Gsn (Rno)
- gsnb: marker via orthology, IEA based on Gsn (Rno); IEA based on GSN (Hsa)
- gsr: marker via orthology, IEA based on Gsr (Rno)
- hadh (hydroxyacyl-CoA dehydrogenase): marker via orthology, IEA based on Hadh (Rno)
- hamp (hepcidin antimicrobial peptide): marker via orthology, IEA based on Hamp (Rno)
- hgfa: marker via orthology, IEA based on HGF (Hsa)
- hgfb: marker via orthology, IEA based on HGF (Hsa)
- hif1aa: implicated via orthology, IEA based on HIF1A (Hsa) | marker via orthology, IEA based on Hif1a (Rno)
- hif1ab: marker via orthology, IEA based on Hif1a (Rno) | implicated via orthology, IEA based on HIF1A (Hsa)
- hmgb1a: implicated via orthology, IEA based on Hmgb1 (Rno)
- hmgb1b: implicated via orthology, IEA based on Hmgb1 (Rno)
- hmox1a: marker via orthology, IEA based on Hmox1 (Rno)
- hp: implicated via orthology, IEA based on HP (Hsa)
- hsd11b2: marker via orthology, IEA based on Hsd11b2 (Rno)
- hspd1: marker via orthology, IEA based on Hspd1 (Rno)
- icam3: marker via orthology, IEA based on Icam1 (Rno)
- igf1 (insulin like growth factor 1): implicated via orthology, IEA based on IGF1 (Hsa) | marker via orthology, IEA based on Igf1 (Rno)
- igf1ra: marker via orthology, IEA based on Igf1r (Rno)
- igf1rb: marker via orthology, IEA based on Igf1r (Rno)
- il10: implicated via orthology, IEA based on IL10 (Hsa)
- il17a/f1: marker via orthology, IEA based on Il17a (Rno)
- il17a/f2: marker via orthology, IEA based on Il17a (Rno)
- il17a/f3: marker via orthology, IEA based on Il17a (Rno)
- il1b: implicated via orthology, IEA based on Il1b (Rno) | marker via orthology, IEA based on Il1b (Rno)
- il4r.1: marker via orthology, IEA based on Il4r (Rno)
- il4r.2: marker via orthology, IEA based on Il4r (Rno)
- il6: marker via orthology, IEA based on Il6 (Rno)
- il6r: marker via orthology, IEA based on Il6r (Rno)
- inhbaa: marker via orthology, IEA based on Inhba (Rno)
- inhbab: marker via orthology, IEA based on Inhba (Rno)
- isl1a: implicated via orthology, IEA based on ISL1 (Hsa)
- isl1b: implicated via orthology, IEA based on ISL1 (Hsa)
- itga2.2: implicated via orthology, IEA based on ITGA2 (Hsa)
- itga2.3: implicated via orthology, IEA based on ITGA2 (Hsa)
- itga3a: marker via orthology, IEA based on Itga3 (Rno)
- itga3b: marker via orthology, IEA based on Itga3 (Rno)
- itgb1a: implicated via orthology, IEA based on Itgb1 (Rno)
- itgb1b (integrin subunit beta 1b): implicated via orthology, IEA based on Itgb1 (Rno)
- itgb1b.1: implicated via orthology, IEA based on Itgb1 (Rno)
- itgb1b.2: implicated via orthology, IEA based on Itgb1 (Rno)
- itgb3a: marker via orthology, IEA based on Itgb3 (Rno) | implicated via orthology, IEA based on ITGB3 (Hsa)
- itgb3b: implicated via orthology, IEA based on ITGB3 (Hsa) | marker via orthology, IEA based on Itgb3 (Rno)
- itih3b.1 (inter-alpha-trypsin inhibitor heavy chain 3b, tandem duplicate 1): implicated via orthology, IEA based on ITIH4 (Hsa)
- itih3b.2: implicated via orthology, IEA based on ITIH4 (Hsa)
- jak2a: implicated via orthology, IEA based on Jak2 (Rno)
- jak2b: implicated via orthology, IEA based on Jak2 (Rno)
- kcnj2a: implicated via orthology, IEA based on Kcnj2 (Rno)
- kcnj2b: implicated via orthology, IEA based on Kcnj2 (Rno)
- kcnk2b: marker via orthology, IEA based on Kcnk2 (Rno)
- kcnn4: implicated via orthology, IEA based on KCNN4 (Hsa)
- kdr: implicated via orthology, IEA based on KDR (Hsa), Kdr (Rno)
- kif6: implicated via orthology, IEA based on KIF6 (Hsa)
- lcat: implicated via orthology, IEA based on Lcat (Rno)
- lectin: marker via orthology, IEA based on Reg1a (Rno)
- lgals2a: implicated via orthology, IEA based on LGALS2 (Hsa)
- lgals2b: implicated via orthology, IEA based on LGALS2 (Hsa)
- lipg: implicated via orthology, IEA based on LIPG (Hsa)
- lpla: implicated via orthology, IEA based on LPL (Hsa)
- lrp1aa: implicated via orthology, IEA based on LRP1 (Hsa)
- lrp1ab: implicated via orthology, IEA based on LRP1 (Hsa)
- lrp6 (low density lipoprotein receptor-related protein 6): implicated via orthology, IEA based on LRP6 (Hsa)
- lrp8: implicated via orthology, IEA based on LRP8 (Hsa)
- lrpap1: implicated via orthology, IEA based on LRPAP1 (Hsa)
- lta: implicated via orthology, IEA based on LTA (Hsa)
- ly6m5 (lymphocyte antigen 6 family member M5): marker via orthology, IEA based on Plaur (Rno)
- ly97.2: marker via orthology, IEA based on Cd59b (Rno)
- ly97.3: marker via orthology, IEA based on Cd59b (Rno)
- map1lc3a: marker via orthology, IEA based on Map1lc3a (Rno)
- map3k7: marker via orthology, IEA based on Map3k7 (Rno)
- mapk1: implicated via orthology, IEA based on Mapk1 (Rno)
- mapk8a: marker via orthology, IEA based on Mapk8 (Rno)
- mapk8b: marker via orthology, IEA based on Mapk8 (Rno)
- mdh2: implicated via orthology, IEA based on Mdh2 (Rno)
- mdka: marker via orthology, IEA based on Mdk (Rno)
- mdkb: marker via orthology, IEA based on Mdk (Rno)
- mef2aa (myocyte enhancer factor 2aa): implicated via orthology, IEA based on MEF2A (Hsa)
- mef2ab: implicated via orthology, IEA based on MEF2A (Hsa)
- mef2ca: implicated via orthology, IEA based on Mef2c (Rno)
- mef2cb: implicated via orthology, IEA based on Mef2c (Rno)

Disease: myocardial infarction
A coronary artery disease characterized by myocardial cell death (myocardial necrosis) due to prolonged ischaemia.
Identifier: DOID:5844
Synonyms: Cardiovascular Stroke; cardiovascular strokes; heart attack; Heart Attacks; LRP8-RELATED CONDITION; Myocardial Infarct
Parent terms: is a coronary artery disease; is a Myocardial Ischemia
Child terms with annotated genes: anterolateral myocardial infarction (1); acute myocardial infarction (57)
